# Fibroblast, Uterus, Cervical cancer

Organism: Homo sapiens
Source: CellMarker 2.0
Tissue: Uterus
Condition: Cervical cancer

Marker genes (3):
- COL1A2 (collagen type I alpha 2 chain): experiment (PMID 33996252)
- APOD (apolipoprotein D): experiment (PMID 33996252)
- VCAM: experiment (PMID 33996252)

Cell Ontology: CL:0000057
Papers: Single-cell transcriptomics reveals the landscape of intra-tumoral heterogeneity and transcriptional activities of ECs in CC. Molecular therapy. Nucleic acids 2021 (PMID 33996252)
